Disease: severe congenital neutropenia 3
Species: Homo sapiens
Database: Alliance of Genome Resources disease annotations
Description: A severe congenital neutropenia characterized by bone marrow failure resulting in low numbers of neutrophils, increased susceptibility to bacterial and fungal infections, and increased risk of developing myelodysplastic syndrome or acute myeloid leukemia that has material basis in homozygous or compound heterozygous mutation in the HAX1 gene on chromosome 1q21.3.
Identifier: DOID:0112133
Synonyms: autosomal dominant or sporadic congenital neutropenia; congenital agranulocytosis; infantile agranulocytosis; infantile genetic agranulocytosis; Kostmann's agranulocytosis; Kostmann's syndrome
Parent terms: is a severe congenital neutropenia; is a autosomal recessive disease
Evidence codes: IAGP association of genotype and phenotype

Associated genes (1):
- HAX1 (HCLS1 associated protein X-1): implicated, IAGP
